Organism: Mus musculus
Source: miEAA, miRTarBase mature

microRNAs (2):
mmu-miR-669b-5p, mmu-miR-590-3p

microRNA set: Xrn2
